Organism: Homo sapiens
Source: CellMarker 2.0
Tissue: Gastrointestinal tract
Condition: normal

Marker genes (1):
- LGR5 (leucine rich repeat containing G protein-coupled receptor 5): experiment (PMID 19030762)

Cell type: Intestinal stem cell, Gastrointestinal tract
Cell Ontology: CL:0000034
Papers: Immunostaining of Lgr5, an intestinal stem cell marker, in normal and premalignant human gastrointestinal tissue. TheScientificWorldJournal 2008 (PMID 19030762)
